dac
Homo sapiens, Harmonizome dataset GeneRIF Biological Term Annotations

Set type: biological term
Association: gene-biological term associations from literature-supported statements describing functions of genes
Measurement: association by literature curation

Genes (7):
- CASP9 (caspase 9)
- CD80 (CD80 molecule)
- EYA2 (EYA transcriptional coactivator and phosphatase 2)
- MUC7 (mucin 7, secreted)
- NR3C1 (nuclear receptor subfamily 3 group C member 1)
- TERT (telomerase reverse transcriptase)
- TP53 (tumor protein p53)
